Tissue resident memory T(TRM) cell, Intestine
Homo sapiens, CellMarker 2.0

Papers: Multiplexed single-cell analysis reveals prognostic and nonprognostic T cell types in human colorectal cancer. JCI insight 2022 (PMID 35192548)
Tissue: Intestine
Condition: normal

Marker genes (1):
- ITGAE (integrin subunit alpha E): reported as CD103; experiment (PMID 35192548)
